Organism: Caenorhabditis elegans
Source: WormEnrichr library Coexpression Predicted GO Biological Process 2018
Set type: genes predicted for the term from their co-expression with genes already linked to it

Genes (200):
cho-1, tbc-8, unc-25, unc-7, unc-13, npr-3, sol-1, snf-11, aat-5, nca-2, egl-8, egl-19, acy-2, olrn-1, mec-1, unc-47, kin-2, sta-1, tax-6, qui-1, twk-7, pde-3, rimb-1, gar-2, dop-3,
nlp-1, mec-4, flp-18, flp-7, unc-18, snt-7, feh-1, jnk-1, grk-2, daf-37, gbb-1, dyc-1, unc-31, snn-1, syd-1, dop-1, twk-39, acr-19, snt-1, F10E7.9, nlp-14, cab-1, tbc-16, rga-6, ser-4,
nlg-1, kvs-1, unc-80, lgc-50, snt-5, glr-5, gpa-2, slo-2, lgc-55, dlk-1, amt-3, flp-9, plc-1, gar-3, cal-4, klu-1, mef-2, nhr-6, cpna-4, ubc-17, F21D12.3, marc-5, hif-1, unc-9, egl-36,
npr-27, ceh-24, ckr-2, egl-47, saeg-1, lgc-57, ccb-1, acy-1, tyra-3, madd-4, cha-1, dyn-1, unc-10, nac-3, pdfr-1, rab-37, egl-10, cdka-1, rab-3, tmc-1, trp-1, cmk-1, gcy-15, pkc-1, ubc-21,
dat-1, camt-1, unc-77, pde-4, ida-1, ceh-18, kcnl-2, unc-103, sng-1, twnk-1, mgl-3, clip-1, lgc-46, che-12, gcy-28, unc-2, odr-3, trk-1, egl-2, dgk-1, lron-14, gar-1, mgl-2, kin-29, snt-4,
eat-4, egl-3, npr-16, glc-3, unc-79, twk-29, kin-1, cdk-14, ptl-1, ncx-4, tpa-1, unc-58, sbt-1, abts-3, tom-1, unc-104, unc-64, unc-16, lin-14, aex-6, rbf-1, cfi-1, daf-5, cpna-5, twk-43,
ckk-1, lgc-56, npr-18, aex-3, avr-14, twk-17, sulp-1, gpa-7, gpa-3, lgc-58, jph-1, glr-3, tag-180, cwp-5, unc-41, unc-43, dkf-2, unc-14, dop-5, egl-21, slo-1, K11H12.9, gbb-2, gpcp-1, frm-3,
madf-9, scd-2, K09E9.4, F54C9.7, cccp-1, lgc-30, sad-1, kcc-2, unc-36, trp-2, lgc-39, M03C11.1, gnrr-4, bug-1, snt-3, unc-49, pde-1, unc-17, flp-1, klu-2, mod-1, unc-73, hda-4, dop-2, cca-1

Gene set: dense core granule exocytosis (GO:1990504)
